Gene list: BARX2
Species: Homo sapiens
Database: Harmonizome dataset JASPAR Predicted Human Transcription Factor Targets 2025
Description: BARX homeobox 2. This gene encodes a member of the homeobox transcription factor family. A highly related protein in mouse has been shown to influence cellular processes that control cell adhesion and remodeling of the actin cytoskeleton in myoblast fusion and chondrogenesis. The encoded protein may also play a role in cancer progression. [provided by RefSeq, Jul 2008] (NCBI Entrez Gene Database, 8538)
Link: https://ncbi.nlm.nih.gov/gene/8538
Set type: transcription factor
Association: target gene-transcription factor associations predicted using known transcription factor binding site motifs
Measurement: association by computational motif search

Genes (2500):
H4C15, TMEM225B, H3C7, AKAP17A, DSCAM, TFEC, EYS, ITGA10, ASDURF, SPTA1, MSR1, FGB, A4GNT, OPN1MW3, OR2L5, OR8I2, API5, RGS18, OR4K14, RNLS, DLC1, REPIN1, HTR3E, OPN3, TLR6,
TENT2, CLEC1B, H2BC4, OR2M3, PMPCB, IFNG, KLB, OR4N2, GLYAT, OR2K2, PLN, OR5D18, TRIM64, DEFB112, DRC8, OR10A7, OR5AS1, PCDHGA9, FAM153A, FMO4, TVP23C-CDRT4, ARHGEF33, SCN3A, TLR1, GMNC,
ARTN, ABCA10, UGT2B10, PCDHGB7, OR5T1, ZNF664, ODAM, DDI2, F13B, ARMCX5, OR8H2, GSTA5, CYLC2, RNASE9, OR51A7, IBSP, LRRC70, COL5A2, MSANTD3-TMEFF1, AP1AR, LRRN4CL, CXCL10, ANGPTL3, ASMT, ABCB1,
OR10G8, OR5AL1, OR4N5, PKD2L2, PNLIPRP3, GPR34, PSMC2, LY6G6F, EXOSC3, FBN2, MPZ, DEFB113, ICOS, LYG2, PABPC5, ASIC5, ADH7, NOL6, ATXN7L3B, EPGN, SLCO1B3, EFCAB13, EIF4EBP2, CHRM5, LEMD3,
OR5T2, CEP44, LIPF, SOCS4, MYH4, PCDHA10, PCDHA2, TSPAN19, LRRIQ1, SLC25A26, MYRFL, KRTAP20-2, TMPRSS11F, GALNT3, ST6GALNAC5, NLRP4, PCDHGA10, IPO11, CHURC1-FNTB, DSPP, YY2, SPICP3, OR5D16, ANXA10, OR1L4,
KIT, CARD8, OR10G4, OR4Q2, DNM3, IMPG1, RGS1, GTPBP8, FCRLB, WASH8P, SLC38A1, NME4, CRB1, IFNE, PDXDC1, TRIP4, PCLAF, TAFA2, GULP1, OR51E2, OR51C1, DUT, STRIT1, COL4A2, LRRC37A3,
CRISP1, MUC15, TSLIG3B, TMEM212, TMEM207, BMP4, AFF1, TMPRSS15, CD200R1, OR13A1, ASB11, OR5T3, PCDHGA12, PYDC5, ANKRD30B, OR8G1, DIRAS3, STX19, OR4L1, CTSV, OR6C6, OR1L8, TRIM43, TRIM55, PIN4,
KCTD3, HAO1, SOX4, FAM110B, TAF2, GZMK, SMARCAD1, SLC18A1, ANKUB1, CPA5, TYR, TRIM51G, ERICH2, FMC1-LUC7L2, CEACAM21, NEUROD6, DMTF1, ABCB5, LPA, OR8G3, GJE1, IL36RN, MIPEP, PLCL2, FXR1,
VAPB, OR5K1, BRIX1, COMMD4, KLRC1, ACSM3, PTP4A1, OR6C3, OR13G1, GLYATL3, PIK3C2G, OR52D1, PSMA6, FABP9, GPR65, DUS4L, SLC25A38, DGKB, OR5AC2, PCDHB7, MACIR, RXFP2, LSM6, OR1B1, TMPRSS11D,
MS4A3, OR4C13, ATAD1, KLRC3, SMG8, FUT5, CSGALNACT2, TMPRSS11B, UGT2B4, NPVF, OR14J1, CSTL1, KRTAP20-4, PCDHB11, JAM3, DHRS2, CFAP299, OR10AG1, GJA8, ARL14EPL, ZBED8, C3AR1, STEAP2, CMC2, GYS2,
MOCS2, TMEM209, MICAL1, SCN1A, RIOK2, ATG10, SORBS3, NKAPL, OR1A1, UGT3A1, OR2A25, SRFBP1, SLITRK6, HEPH, OR2L13, APOOL, GRIA1, SPMIP7, PLSCR5, BPNT1, S100PBP, APOL3, PCDHGB5, ANKRD22, EBLN2,
TRPC1, DEFB110, POLR2K, OR7C2, LURAP1L, SLC7A9, CLDN10, GRID2, NOX4, CCR2, OSTN, CR2, MRPL47, NDUFB5, UGT2B28, LPL, SLC9A4, RBMXL2, ADD3, EPC1, OR52N4, LYPLAL1, KLRC4-KLRK1, PMEL, OR2L3,
KLRF1, PP2D1, EFCAB3, OR5A2, OR52E1, NPIPB3, NPIPB4, RGPD1, PCDHGA4, SRPRB, SPNS1, LIN28B, CCAR1, MEF2C, OOSP4A, OR5B12, SSX5, COL28A1, CD40LG, EI24, CARD18, TEX101, HEPACAM2, KRT222, PPP1R9A,
PCDHB14, TM9SF4, MICAL2, TDO2, IDS, CDC73, PCDHA11, ZNF554, DCAF8L2, ZNF620, ZNF619, OR6C2, DUXB, HFE, H2AC11, TNFAIP6, CST7, ZIM3, TRIM58, CNTNAP2, PDE8B, OR2J1, IL20RB, CXCL13, NPM1,
OR6C76, OR10C1, ZNF486, UNC45A, CCDC172, LRRC39, UGT1A10, ASPSCR1, PALLD, RCOR3, CD163, SPDYE18, FAM177B, STXBP3, OR51Q1, KIR3DL1, IFNA1, CCDC198, OR8H1, GCG, MED12, OR8H3, RBAK-RBAKDN, GRIK5, OR4C45,
CYP1B1, ZNF681, PBLD, SPDL1, MLPH, COPS5, CFHR3, RFPL4AL1, RFPL4A, AREG, FGA, ESM1, SELENOP, ZYG11A, SLC22A1, ADGRL2, GPR32, GSTO1, SMIM19, KDM1A, TEX46, GOLGA8B, OR6C68, CLCN3, KRTAP2-3,
OR4F17, GARS1, AWAT1, ARMCX5-GPRASP2, ARL14EP, APELA, OCLN, SLCO1C1, OR8U1, PCDHA3, STRADB, OR4E2, UCHL1, BMX, GPR22, CACNA1D, DEFB109B, KLRC2, KRTAP22-2, TMEM156, LYZ, MFSD11, HTR3B, KRTAP21-1, ZFX,
SLC10A2, OR2T33, RPL21, FSHB, OR5K4, SLC5A4, COL3A1, NXF2B, AASDHPPT, WFDC11, CFH, XIRP2, PCDHGB4, CCDC152, RBBP5, XRRA1, SPCS2, UTP20, CYP7A1, POLR3E, CCDC81, MTRFR, PCDHB15, GPC3, NSUN7,
EQTN, ALPK3, H3-3A, CEP41, P2RY12, SLC11A2, DTX3L, SELENOI, SAC3D1, KRTAP4-3, IFT88, OXSM, ATXN1L, ARHGAP11B, TJAP1, NKTR, OR4P4, CUL4B, ZBTB33, OR10Z1, ABCB11, LRRC19, NPFFR2, MIER3, RRAGB,
RERG, CYLC1, POU6F2, ATG4D, UBQLNL, RAG2, DYRK1A, FGF12, OR4D11, GOLT1A, ALG13, B3GALT1, GPRC6A, FABP4, RDH12, FGF7, DLX6, ARMCX3, OR4K5, HIGD1C, FUNDC2, PRRG4, DGUOK, STON1, BRPF3,
KCNJ2, UBAP1L, LRRC69, PYROXD1, SCYGR2, PJA1, CAPNS2, DNAJB6, NIPSNAP3A, ENAM, CFHR4, NBDY, TM4SF1, OR11A1, THEMIS, NNT, PFDN4, EIF2AK1, CCDC7, METTL17, PTS, GPR82, DEFA1B, DEFA3, DEFA1,
GNAT3, HSFY1, GPR150, CABS1, PDCD2L, CASD1, SEC23B, RFLNB, DMXL1, PDE6H, FCRL4, ATP6V0D2, RSPH4A, GNRHR, AZIN1, LCA5, XPOT, CDC20B, DDX25, OR56B1, AMPD1, NXNL2, OR14A16, DDX53, ST18,
KCNK2, VCX3B, ZRANB1, ZNF687, GASK1B, LDHA, MPP2, SPCS3, SLAMF7, OR51L1, TMT1A, OR5AR1, ZNF66, FER, MARCHF2, PCDHGA11, FETUB, PCDHB16, FGL2, RGS21, ZNF595, NGLY1, NAALAD2, SMIM30, NUDT4,
PRPF18, TMOD3, FSTL5, OR4F3, TPH2, CATSPERT, DDX18, OR52H1, ZNF90, PRDM7, TRAFD1, UGT2A1, SEC24C, PTPMT1, RP1L1, NUS1, ASXL3, PHGDH, CYB5R4, SSU72L6, SAMSN1, A1CF, PLD3, MED6, RIPOR1,
G6PC1, BNIP3L, RDH8, PLET1, MRNIP, OR9H1, RETN, KRTAP25-1, ZNF770, MMP10, HLA-DQB2, PRR5, FBXO8, CCDC126, CFC1, HRH4, GABRA2, USP26, LMAN1, CAVIN4, LGSN, TMC1, RPS21, PNLIP, ARMS2,
PYHIN1, NMS, SPTLC3, TMX1, COPS2, MRPS30, PCNX4, SUCO, PCDHGA7, TSHR, FBXO38, SPATA17, IGSF6, TRAF3IP2, JHY, VPS72, OR2T5, MYO1H, ASB17, SSBP1, DOP1A, ARFIP1, TAS2R8, CHD3, TUBGCP4,
CENPQ, MMUT, UGT1A8, CALCB, DUSP22, IDO1, BCKDHB, HSPA4, TAAR9, FANCM, OR10H2, KIF14, PTPRQ, IFIT3, GUCY2F, THRSP, TMPRSS11E, BRDT, ZBTB35, SOSTDC1, NDEL1, LDLR, SH3BP5, DNAJB13, TAAR8,
OR2T10, PSMA7, ITFG1, ECM2, RAVER2, NMRK2, UFL1, CDCA7L, SLC26A3, DEFA6, SNTG1, COBLL1, STATH, TMED6, DOT1L, OR4K1, KIFAP3, BMPR1A, CCL18, MRPS10, OR2T8, SLTM, TCEAL4, FIBIN, RPS27,
NDST4, ZNF892, GABRR3, RAD9B, COPS3, ARID5B, RLN3, AKR1C1, MAPRE2, OR2B6, PIK3C3, RFTN2, SPRR2E, BRINP3, SERPINI2, OR10J5, KRTAP3-2, SCG2, EYA4, UGT2B7, PCDHA13, FABP2, CFAP161, EXOC6, ANKRD20A1,
TRAPPC3L, PLAAT1, OLAH, ZACN, PPP1R42, HSD3B2, HLA-DOA, ATAT1, CBLL1, TRAK2, ACMSD, CR1, RNF138, BTN3A3, OR10A6, STX8, CFAP52, SMARCA5, UFD1, NOBOX, HLA-DQA1, TRMT61B, OR4K17, TRPC6, CASQ2,
OR4D6, KLHL4, LMO7, FUZ, NOSTRIN, MYOM1, HIGD1B, NECAP1, MARCKS, NUP205, SEMA3A, MYH8, IFNA21, OR51B6, FAM216A, STAMBP, TRIM22, FASLG, STAT4, LIPI, KCNU1, CEMIP2, NYAP2, PCDHA6, CDH12,
BRD3OS, GNL3, DIMT1, LMOD3, YIPF4, NCOA7, RBM33-DT, TMPRSS11A, RUNDC3B, CZIB, SSU72L3, SSU72L5, POLR1A, LRRC2, SLCO1B1, ACSM5, KRTAP19-4, CENPW, OR9A2, SPX, ZBBX, LOC105378220, OR5B3, LMNTD1, DNAAF4,
SPDYA, LRRC31, TRO, ADH1A, C1QBP, CRYBG1, NSF, TMEM39B, OR4C5, MGAT4A, RAPGEF6, FGG, GRIA4, OR5K2, PTHLH, SATL1, ZNF711, BBOX1, SLC39A13-AS1, NANOGNB, AGMO, CRLS1, TDRD1, MAP2K5-DT, DAPP1,
TAFA4, FBXO25, OR10G3, LAMB4, CCDC80, KRTAP6-1, FKTN, OR2J2, CRLF2, CD83, RPL22L1, ARHGEF11, TMEM191B, RIN3, GLRX5, PPP1R1C, CCDC82, JRKL, OR52J3, OR5W2, CENPF, LRRC3B, PPIG, OR11H7, CD101,
ACY1, DNAJB1, OIT3, UTP6, OR5V1, TAS2R50, GLIPR1L1, GLMN, PABPC3, DNAJC25, DNAJC25-GNG10, TGIF2LX, KHDC4, FAM228A, TMEM191C, CLEC2D, FICD, ZNF221, OR5J2, OR4C11, ROS1, PRDX1, NUBPL, PNN, XAGE2,
MYPN, MEF2B, RFXANK, BORCS8-MEF2B, NR2F2, TAS2R10, OR13D1, TECRL, TECTB, CTHRC1, GPR87, SIN3B, SPICE1, OR1L1, OR52P1, AAK1, MEIOC, GIMD1, PCDHB12, FAM174B, PAK4, ZNF396, MGAT4C, GALNTL5, CA13,
KRT28, CABLES1, ZNF484, BLOC1S4, MTRES1, ZNF577, VWC2, FOXG1, BASP1, DEFB126, MYLK4, KRT39, CHMP7, DHDH, ZNF546, LRP12, CCDC179, GLRX2, ZNF519, WDR49, TRIM48, RPS20, OGFOD2, NEBL, ASB14,
THSD1, NAALADL2, ATP6V1G2, OVCH2, DIS3L, PTPRM, RGPD8, FCER1A, SBDS, ARHGEF26, SUMO4, GAPVD1, ABCG1, TRIML2, DYDC2, ESR2, SHLD2, SPATA31G1, POLR3G, EPS8, ZNF830, MBD3L2B, SLC2A2, HEXD, CLHC1,
KLRK1, RBL1, ECT2L, PROSER2, DYNC1I2, PIAS2, ZNF483, COLEC10, KIR2DS2, POLN, HAUS3, MAB21L2, ZNF575, OR2H1, KERA, CNTN6, PDPK1, WSCD1, SELE, CYP3A7-CYP3A51P, PLAAT2, IMPG2, POTEI, PECAM1, GABRA1,
GSTA1, ALDH3B2, RAP1B, BSPRY, NOX3, FKBP3, STK31, RAB11A, CFHR2, TAB3, SIKE1, PWWP3B, MAVS, OR4S2, CEP126, JPT1, PSMB6, SMIM9, UBXN4, ASPN, FSHR, NELL2, CPNE2, TFB1M, CLDN34,
NXT2, DEFB105A, FOXR1, PSMD6, SYNGAP1, DEFB134, ZSCAN12, CCNB1IP1, ADGRF5, DTWD1, FAM227B, CACNG8, PLCD4, SMIM31, AGL, ATP13A3, NECTIN3, C8B, SPATA31D1, CDY1, CDY2A, SNX7, SULT1C4, PPP1R2C, ANXA13,
SLMAP, SAA4, ZNF81, FIGN, MAGEB16, DDI1, PPP3R1, IFNA17, ANGPTL1, CYBB, TMSB15C, OR10A2, RBMS3, ZSCAN5A, GANC, PKN1, OR5L1, POLA1, SNX24, FSD2, ANAPC13, BRMS1L, EXOC4, PDE11A, ZWINT,
C1S, CLEC18B, OR4M1, LRRC61, MOGAT1, OR1C1, XCL2, OOSP4B, ARL13A, MIX23, KRTAP2-2, TUBGCP5, KYAT1, SLC39A12, GYPE, MED28, CATSPERB, FAM168B, OR6K3, OR5H6, SUFU, TACC1, OR8K3, SPATA31D4, SPATA31D3,
CWC27, CLRN1, OR1S1, NUDT4B, UGT2A3, NAXE, ZC3HAV1, GTF2E2, MPL, SRI, PEX7, COX7A2, CHST12, TRPA1, AGTR2, C4BPA, SLC22A10, ZNF17, PLGLB1, PHF24, ACO1, TAS2R43, MMP2, ARHGAP15, HMGCLL1,
KRTAP7-1, CHD9NB, PMP2, ZDHHC13, NR5A2, ZBTB8A, TEX50, CLDN12, KLHL10, NDNF, AGPAT5, CDC27, CTTNBP2, ZNG1F, MCCC2, PLEKHG1, MARS2, SUGCT, CARD6, LYRM1, RPS27A, BAAT, PCDHA9, BDH2, SMIM11,
PTPRB, MAGED4, SLC35A3, NME2, RRAS2, SLC38A3, IL9, SEPTIN14, RNPEP, UPK3B, PCDHGA5, OR13C5, AQP4, MAPK4, CAPNS1, CHRFAM7A, SPATA13, HSD17B4, SFT2D2, IFNA2, KRTAP5-2, PNKD, PVRIG, TAS2R20, ZSCAN9,
OMD, PSMB9, MRPL42, TTC33, HMSD, EIF3F, TUBG2, MAGEA8, PLGLB2, YIF1B, PCDHA8, VCX, M1AP, RPAIN, SLC8A1, OSTC, GPR45, UGT1A7, NLGN4Y, ST3GAL5, PFKFB3, DUSP28, DNAJC12, DSG1, HERC3,
ACBD7, DCAF7, PLA2G4A, KLHL28, OR10X1, FBXL22, FHL5, H4C7, MITD1, MRPL30, RASAL2, RASSF4, POLE4, FBXO43, FYCO1, HAUS6, FNBP1L, OR5M1, DNAJC8, TCHHL1, SPRYD4, NLRP11, FMNL1-AS1, TM4SF4, CPM,
FBXO40, BCAS4, OR4M2B, TRIM73, PDK4, FAM47E-STBD1, ASB18, RADX, SLC17A4, COMMD9, ASIC2, GZMH, TMLHE, TOGARAM2, OPRPN, PLXDC2, LRRK2, OPALIN, POU2F1, TNFSF15, AGAP4, PMCH, CDC42SE2, ARHGEF18, PATJ,
MUC19, FITM1, OR8B3, AARS2, PLAU, CFLAR, CASP12, TRIM13, TBC1D22A, EEF1E1, PTRH2, IGFL2, ZNF674, OR6C74, PTPRU, DAB2, PCDHGB2, SERPINB10, USH2A, SPACA3, FXN, SLC10A5, KCNN4, PPM1E, COQ3,
MEI4, RNF212B, NRBF2, FRS2, C2CD4A, TRPC7, CRYGS, RXFP3, HFM1, CRISP2, TMPRSS9, OR2T12, NUTM2B, NUTM2A, RGL4, LPGAT1, CLEC2A, IL33, TIMM17A, SPINK1, SEPSECS, GOLGA8N, GCM1, ANO5, ZNF705B,
ITM2B, KCNA2, ZNF225, SKA3, NLRP2, SUMF1, ARGFX, KRTAP3-3, ANK2, FOLR2, SURF6, OAS3, NT5DC1, ABCC2, EVI2B, LPAR4, SCIN, IFNA7, IFNA14, PPP6R3, TRMT9B, GRM3, GPHRA, SEC14L3, BCHE,
FYB1, CALHM5, CDCA4, TRPC5OS, ZBED6, ZC3H11A, TAS2R30, CAPN7, SMAD1, TDRD3, BTBD8, ZDHHC22, PACRGL, TRIM49D2, CDH26, DMRTA1, CWC22, POU1F1, SLC4A4, MCTS1, ZSWIM5, ABT1, ZNF726, PAGE2, CPE,
RBM14-RBM4, PTPRC, KDM4F, ZNF92, KIR2DS4, ASCL5, PTCHD4, ENTREP1, MMP19, NPIPB7, HTR2B, BUB1B-PAK6, SLC1A3, NSRP1, CDPF1, CSTF3, INCENP, KLF7, TRIM59, ESCO2, TMED2, SPATA21, UGT8, OBI1, TRHDE,
F9, UTY, MAGED2, VSIG1, ATP6AP2, DNAI7, MBD3L4, PIK3CG, TMIGD3, CSRNP3, TMEM242, LARGE1, MAGOHB, ACOT4, CDC45, H2AC4, SCP2D1, FBXO27, PLEKHG7, NUTM2D, PEX5, TNFSF18, PRR27, CHRNA9, PXDNL,
CYCS, HIVEP2, OR2M7, DPH6, FBXL2, SUPT6H, HYLS1, CLRN3, FFAR2, ARMC8, CREB5, NMUR2, OR6C75, CNEP1R1, USP53, SFRP4, TEKT3, SPATA45, TRIM26, COL19A1, BRI3BP, P2RX2, PRAMEF26, OR11H1, OR11H12,
OR2D3, MROH2B, SOAT1, ETNK1, SPC25, TRIM43B, OR6C1, PCDHA5, CDH11, PTCD3, MSL3B, CTLA4, TDP1, MTMR1, LHX8, GJA9, EVI5, RUNX2, BROX, MMP12, LRGUK, GALNT15, FDCSP, FBXO28, PRR19,
GEMIN2, H2BC9, SFI1, WNT5B, SPRY3, OR2J3, ZNF177, COPG1, NF2, FARSB, HSD17B13, RAB33B, BCAT1, POLH, DCAF11, ZNF460, HESX1, GPR141, ZNF596, AS3MT, LRRTM3, CRACR2A, ANXA2, CAPZA2, TUBAL3,
CCM2, GBA3, RGMB, F2RL1, KBTBD2, DIO2, BHMT2, ZNF551, HLA-A, CRTAM, KDM4A, CYP3A43, FAM240B, SLC2A14, EPHA3, PCDHGB3, SPMIP11, ZFP64, ARHGEF2, SGPP2, SEH1L, PPP6R2, AKNA, BAZ2B, CRX,
NOB1, MBNL2, SLC25A15, CCDC181, OR4K2, SLC9B2, CA1, OR2W1, CLEC4C, CD4, FGFBP3, CEP162, OR2A14, HSF2, HNRNPA3, ZNF35, JADE1, AP5M1, RIMBP2, FGF13, CDH10, SSTR1, PAGE2B, ZNF618, TASOR2,
BPIFC, OR51A4, ANKRD33, TIGD1, EIF4E2, OR8K1, SLC25A52, CHD7, RPGRIP1L, TPRX1, CEPT1, LDHAL6A, MPZL3, ZNF143, TCEANC, ZSCAN5C, IGSF5, SCHIP1, CYP2E1, CR1L, TMEM260, ACRV1, SCAND3, S1PR1, OR2G3,
ZNF431, TLCD3B, GADL1, CD300LD, SULT2A1, PPT2, OR4F29, OR4F21, OR4F16, WFDC13, ANGPTL5, NUBP2, CRYGC, ZC3H6, DET1, PCDHA7, SETDB2, RNF128, PRAMEF8, DYNC2LI1, CDK15, RAB32, TOR1AIP1, GLYCTK, OR7D4,
P2RY14, CD53, UQCRC2, MRPS33, OR8B2, DPP10, RNF4, ABCC10, KCNE2, TAF11L14, SOX6, NME9, SPINK6, HDAC8, AKAP11, NR2C2, ZNF852, HIF1AN, GPX8, STAP1, POU2AF2, PSKH1, RCBTB1, ALPK2, SULF1,
SPON1, CLCA4, CUZD1, ZNF354C, VWA5A, BTN1A1, STK35, OR10K1, CNTNAP4, TBC1D19, ANKRD34C, OR2B2, OR2L2, GARIN1B, NPIPB11, NPIPB12, OR4D10, SWT1, KLHL15, NAGK, COX10, OR2AK2, UBE2I, SLC40A1, INTS8,
FANCG, MECR, TEK, MBD4, KAT14, DEFB104A, ADGRD1, EXTL2, SLC30A7, CNTF, CCDC174, LDHC, OR4B1, BTN3A2, MRPS21, ARL9, GP5, PRAMEF13, MICU3, ZNF547, YAP1, SLCO1B3-SLCO1B7, DMAP1, IL34, UBE3D,
EIF3CL, RAB27B, CBY1, RAB9B, DEFB107A, FANCL, PPARG, MLANA, SUDS3, S100G, RNASE11, TEX11, CACNA1C, CPA4, STXBP5L, COX7A2L, MYF5, TMPRSS7, PFKM, SUZ12, PAX4, OTUB1, IKBKG, OR13C9, HINT3,
SLC35G6, ARG2, RIOK3, IZUMO1R, HAS2, EPCAM, TSLP, FAM9B, ZIC1, ACYP1, CDH20, MARCHF8, PCDHGC3, SERPINE3, LRRC66, SERPINB8, KRTAP9-2, VEPH1, YEATS2, FAM170A, VIT, ABCA9, LONP2, ETS1, BNIP1,
CDC42EP3, HECA, ZNF160, FAM151A, DCAF15, NPNT, FCGR1A, CTSO, CABYR, KRT24, OR2G6, ANKS4B, ZNF117, ERV3-1, OR1Q1, GXYLT2, IL2, SLC16A9, RRM2, EBAG9, LAMA2, ZNF492, CDC40, POSTN, OR4N4,
OR4N4C, KCNH5, VSNL1, PLA2G1B, TRIM60, LY6S-AS1, CDC7, ACOT12, GSDMB, TGIF2LY, TSHB, RPSA2, METTL9, ATG5, TJP2, NR1I2, MYH15, LARP1B, TIAM2, WDR41, MGME1, FZD9, LRRTM4, OR4F6, TTC39C,
CCDC148, CD163L1, CYP2C8, LMNB1, POLGARF, CCNP, LAMC2, TMEM144, RAD54L2, ACSM6, PIMREG, SNAP23, ZNF106, RACK1, PPP1R9B, GLRB, HOXA6, SRP14, SLC2A11, FDPS, H2AC7, ACSM4, NPIPB9, CFHR1, FNDC7,
VN1R2, SEC24D, IL23R, SORBS2, GLRA2, RALGPS1, ENPP4, CUL4A, PLCL1, FNDC4, MAP4K5, NHERF4, MRPL48, G3BP2, DNAJC6, AK5, TEX264, GTF2IRD2B, UBC, DENND4C, OR3A3, HLA-DQA2, CP, WAC, ZNF169,
SLC6A18, SLCO2B1, SIPA1L2, IFT172, TEX13D, COX7B, OR6K6, CCDC178, POLR3K, NACA, ZNF562, GTF2H4, MOK, PCSK6, PRKAR2A, CYP2C18, PRKDC, MCM4, ZFAND2B, SLC25A46, GIMAP2, MKRN2OS, TRIM68, GABRR2, CEP112,
EPN2, RNASEK, CIROZ, HOXC6, NR2F1, SYK, HSD17B3, PYY, NAGS, SNRPG, KREMEN1, HTATIP2, ZNF705A, EIF2S3B, SPATA31F1, COPS4, VPS13C, ZNF585A, BPIFA1, LYZL1, LIMCH1, MGST1, RPS27L, ZC2HC1A, OR5M3,
TBXAS1, TAS2R40, SMPD2, SPACA1, DCUN1D1, TXNDC8, DEUP1, PRKAR1A, IDI2, PDLIM3, CYP2J2, APOD, SMPX, RHOA, HHAT, HINT1, TBC1D3K, CRYAB, EMB, EIF3E, P4HTM, PCDHA1, PCGF6, RPE65, IRF2-DT,
THSD4, OR5BS1, ARSF, FERRY3, RHOF, OTUB2, DAD1, ZNF366, POLDIP3, OR2M2, PHF8, CCDC83, NCF1, PNISR, TCP11, SNU13, ADPRH, MTF2, DMAC1, BIRC2, ARHGAP11A-SCG5, NLRP13, ZNF713, SYTL5, NLRP5,
CROCC, DDX5, MOGAT2, MORF4L2, PCMT1, AICDA, ELP3, SMC4, TAX1BP1, IFNA10, KRTAP19-3, TMEM178A, TRMT11, RPN2, CXXC4, SPHK1, PPP2R3A, PUS3, KYNU, HTR3D, MARCHF10, ATCAY, UGT3A2, APBB2, PLEKHB2,
PIGK, RBM46, STX7, TIGIT, PDGFRA, ZFHX4, STIP1, CLNK, SLC25A43, SREK1IP1, MBTPS2, IZUMO1, MRPL19, ZNF284, AMY2A, AGAP9, PKD1L3, TRDN, CYP4X1, TTC8, ADH5, SGMS2, ZNF3, GPM6A, NCK2,
GPR55, ZSWIM2, ATP6V1F, RNF43, CALM1, MTFMT, KRTAP23-1, CSNK1E, TUSC3, NCBP1, TSTD2, ZNF248, GPATCH2, FAR1, ZC3H11B, CLTA, SNX2, RGSL1, MYOF, ZKSCAN1, MSRB2, DDC, SCAP, MS4A1, FAM178B,
OR4A5, OR2T27, CA3, NRSN2, HTR2A, GGACT, IFNA8, PCSK1, RB1CC1, MICA, TRIM24, FEZF1, CHID1, CYP4B1, OR2T34, PDE6G, OR4A15, HTR3C, ARHGAP1, ZNF268, PCBP2, HPX, SERPINB13, TSC22D2, DNAJC5G,
GOSR1, GRXCR2, TSKU, TAF1D, MED17, KRT34, HTN3, ZNF84, PPM1N, FKBP14, ARHGEF7, IDO2, MCM3AP, FCAR, CCN5, RNF11, OR1A2, VPS45, SGIP1, CENPO, CEP350, RARS1, ZNF718, SLC38A11, CLEC20A,
CCDC116, CLEC17A, FAM240A, VPS4B, PLAC8L1, STYXL2, EPYC, GSTCD, OR14C36, COQ7, ZNF202, CHL1, PTPN22, OR2A42, WDR74, MYOZ2, MORN3, MMAB, PPP1R8, BPHL, RIPPLY2, CERCAM, CLPS, G6PC2, VN1R5,
RABEPK, GAS2L3, AKAP13, PCDHGA1, FBXO16, NUP35, RAB21, VDAC3, SGCB, NAMPT, RPS23, OR8J3, UBTFL1, PLCB1, PLBD2, ARHGEF9, PGM1, ITGB3BP, DACT1, KDM1B, TPMT, MYH13, ACSS3, HLA-DPA1, GPX4,
NAPEPLD, UVRAG, TERB2, ABRAXAS1, VN1R1, PSMG4, TBR1, SS18L2, MFN1, KLRF2, PPP1CB, SSMEM1, LCN15, PPP2CB, FBXL15, CCR5, PDP2, EXTL3, CBR4, ADAD1, HLTF, OR4A16, MOV10L1, OR4C16, OR51F1,
RFC5, IRAK3, SSX2, GNAO1, GTSF1, MT1HL1, RAB40AL, PRRX1, ZNF608, DCBLD1, IARS2, MACROH2A2, OR5L2, MPHOSPH9, OR4C6, IPO5, ZCCHC7, NEIL1, SNX21, TNNC2, PLOD1, CCDC14, KRTAP19-6, RNF10, OSBP2,
DAZAP2, TPSB2, CYP27B1, ZNF723, PALS2, ZNF677, CHAF1A, SALL4, RNASEH1, GPC6, TRNT1, IL5RA, FAM90A10, FAM90A19, MCMDC2, PCDHA4, IGFL4, KRTAP10-4, SYT12, MAGEB10, ZPBP, RUNX1, MSH6, OR6P1, SPATA31A6,
TOX4, SLC25A12, METAP1D, ITPRID1, STK16, GLB1L, RPS7, FAM24A, FRAT1, HEY1, PMAIP1, HNRNPA1L2, RNASE6, C1GALT1C1L, PTTG2, DLGAP3, IL17F, UGT1A9, SCYL2, WIF1, LEPROTL1, UTS2, SIPA1L1, ACACB, NFKB1,
CCT6A, PSPH, KIR2DL4, HAVCR1, DRD3, ABCA6, CARNMT1, PRRG2, LPO, LYZL4, TSLIG3C, FOXO4, SHOC2, KRTAP9-9, BRS3, DHRS7, CD36, ZNF789, IL1B, NPRL3, SSR3, LCE3C, PRPSAP2, PAGE5, SIRT4,
CARHSP1, SGCD, CTAGE8, IARS1, OOSP2, SPTAN1, GOLGA8J, ZNF134, TWF1, LRTM3, PROX1, OR52K1, RHBDL2, ATP1B2, PRRT1, PRKCH, ZNF107, CDH15, GCLC, ZNF257, MTMR2, CEP97, TMEM94, CDC42, HVCN1,
WASF3, LAMB1, TPX2, HMHB1, YJU2, ASH2L, LMBR1, SMU1, ADGRE2, GALP, SMPDL3A, CDK1, DDAH1, PRKG1, MMP26, TOP3B, AGXT, SPIC, PAQR9, TMPRSS4, LRIG3, CBLN2, INSL4, SCUBE2, MCTS2,
CDRT4, LSG1, TUBD1, WDR13, CYP2S1, IL22, MSTN, CIDEC, AKAP4, IRAK1BP1, DPY19L3, UTP11, RNF150, NCAM1, LIPK, SLC13A3, MAML1, ADAMTS6, SPRY1, SLC10A6, RBL2, ERC2, FBXO15, TNKS, IFIT1,
LTBP1, PSMB1, CNTLN, KLF9, NXPE2, AKR1B10, OPN1SW, PURA, ZC2HC1B, NPIPB8, PRDM9, GOLGA6C, ABRACL, DDX20, PLK4, TCP11X2, ZNF157, TCEAL2, RAB14, SNRPC, KLHL7, OR11H6, RNF17, RAB30, TIMM9,
SRP19, PSMD1, NUDT12, GFRA1, GOLGA4, GJD3, ZNG1B, CPAMD8, GBP6, CAPN8, RBM5, MCM3, PCDHB6, GDF10, SKA1, KCNJ13, OR6T1, PCDHGB1, ARL2, OR6F1, CCDC70, VCPKMT, ZMIZ2, DPH2, SLC7A13,
LAIR1, GABRG3, UBE2E3, SLC13A1, OSCAR, HTR1F, XRCC6, FREM1, NICN1, ZNF326, CAPZA3, PLCZ1, GLYATL1B, VPS13B, KRTAP9-6, NIP7, ITGA9, ATAD2, UGT2B15, ZNF93, CLDN23, HROB, LMO3, OR8B12, CASS4,
PPP1R15A, POLR1H, GADD45A, SZT2, MED8, PSMA8, SOAT2, AMTN, EDARADD, SLC22A9, LYRM7, BFAR, PARN, JAGN1, DOCK8, SLU7, PTTG1, RPS26, NXPE3, INSC, PAFAH1B1, PIWIL3, SLAIN1, ADAMDEC1, C1D,
UTP4, NAPG, ATP13A4, RERGL, GID8, PANX3, NBPF19, KLHL8, TAAR2, CCDC150, GUCA1C, CLDN4, ALDH1A1, MRPL4, PCDHGA3, GPR52, CUBN, RMND1, DCPH1, CALD1, SPATA6L, PPCDC, ZNF791, ZNF804A, SMC5,
ERG, HAO2, MARCHF7, H2AC19, CDKN3, CAPN1, WARS2, GOLGA8T, GOLGA8H, DTX2, GPA33, HOXC11, ATMIN, CLPSL2, IFNA16, FAM47B, DEFB131A, HSPB3, CYP3A5, MS4A6A, RELB, H2AL3, EIF3C, ARMC6, HMGCR,
COX17, XRCC3, UBXN10, HTR4, PDHX, CELA2B, EEF1A1, METTL21C, RPL38, NAIF1, SLC25A25, WFDC10A, OR7A5, RPL9, OR7C1, CPHXL, AKAP12, LNC-LBCS, VWC2L, NCOR1, PITRM1, SNRNP48, NOX5, KIAA0586, EDDM3A,
ZBTB40, OXTR, SCPEP1, RIBC1, ANTXRL, OTOGL, ZBTB10, IGSF23, CCDC54, IL5, OR7E24, CDH18, ZNF451, CD84, MAP3K19, MIDEAS, HSCB, IFNL2, CDC23, CCDC18, OR5H14, CPLX2, OR2AJ1, SCGB1A1, ADIG,
DDB2, CLIC2, MSS51, GLIS3, CATSPER2, YKT6, TYRO3, DNAJC10, CAND1, GARIN6, FAABTP, SPINT4, OR11H4, SLC25A33, BHLHE22, CPSF4, ATP6V1B2, PPM1B, KRCC1, FAM3C, IL17D, ACKR4, MRPL54, COX7B2, BABAM2,
MTFR1L, SLC35A1, RFPL4B, POFUT3, GNL3L, LRRC17, FOSB, SLC6A13, HMGB4, SPINK7, ASB12, KCNC3, GATB, IL13RA1, PRIM2, ADCYAP1, NMT1, DCTN3, IGF1, MAT1A, ZBTB3, USP30, HSD17B11, RPUSD3, TMEM17
